Organism: Canis lupus familiaris
Source: Gene Ontology annotations
Aspect: molecular function
Evidence codes: IBA biological aspect of ancestor

Genes annotated directly (1):
- MSH3 (mutS homolog 3): contributes to, IBA

Further genes annotated to more specific terms (3):
MSH2, PCNA, MSH6

GO term: DNA insertion or deletion binding
Binding to a double-stranded DNA region containing an insertion or a deletion.
Identifier: GO:0032135
Synonyms: insertion binding
Parent terms: is a mismatched DNA binding
Child terms with annotated genes: single base insertion or deletion binding (3); dinucleotide insertion or deletion binding (3)
